KLF8 (KLF transcription factor 8)
Homo sapiens, ChEA3, GTEx co-expression library

Content: the 300 genes whose expression follows the factor's most closely across GTEx samples

Co-expressed genes (300):
BNIPL RARG IL20RB PLEKHN1 PPP1R13L EVPL NECTIN4 BICD2 CAPNS2 GPR87 ADGRF4 JAG1 STK24 ZNF750 TRIM29 TPRG1 PARD6G TP63 DSC3 TFAP2A ALDH3B2 JUP CARD14 GRHL1 PKP1
PERP SCEL SACK1C CERS3 SERPINB5 PGLYRP3 PKP3 TMEM79 SEMA3F ACVR2A GJB5 LYPD3 SLC10A6 EGFR MLIP-IT1 HNRNPA1P33 EPHX3 AHNAK2 TFAP2C LINC00640 SACK1B TUFT1 FOXN1 KLF4 TP53AIP1
RHOV TINCR VPS36 RAPGEFL1 ANKRD35 CWH43 CENPP NIPAL1 IL18 RAB38 GJB3 VAV3 NCCRP1 IRF6 KLF3 KLF5 LAD1 KLK11 ETV3 SLC25A43 PGLYRP4 ADAM15 GLTP IQANK1 DAPL1
SLC39A2 TGM5 CCDC120 EDDM13 SULT2B1 SH3GL1 SPPL3 DAAM1 PROM2 SACK1G REEP4 ZBTB7C NAB1 DSP ATXN3 MIR205HG SDC1 KRT80 GRHL3 TENT5B COL7A1 GSDMC ARHGEF19 ATP6V1C2 PTK6
MAP3K6 COL17A1 ADGRF2P TMPRSS13 PTPN13 SDR9C7 ALS2CL C6orf132 SBSN TBC1D10A POF1B HES2 NIPAL2 IL36R KLC3 GRHL2 LPIN3 AADACL2 TACSTD2 RNH1 RAB25 SDR42E1 RDH13 EXPH5 PLA2G4F
NOTCH3 GAL3ST4 CTNNBIP1 TANC1 POU2F3 MPP7 DEGS1 RALBP1 GAN SLURP1 PLD2 EPS8L1 PPL LY6D HOPX RDH12 PIAS3 KLK7 C19orf33 ATP7A DSG1 ATAD2B EEF2K EFS KLK8
SYT8 EPHB3 LGALS7 KRT5 CLDN1 CLCA2 IGSF3 ABCA12 RNF39 LONRF1 BARD1 MAST4 NIPAL4 DENND4C IFFO2 LGALSL RELCH LRIG3 CRYBG2 NECTIN1 TMEM254 CTTNBP2NL IPPK PHLDB3 MIDEAS
IL20RA LINC02560 CPA4 LTB4R2 GATA3 ACER1 CYP27C1 LIPK PARD3 ATP10D LRRC1 HS3ST6 IL36RN DMKN TLCD3A VANGL2 INKA1 SACK1H ESRP1 LIPM ARHGEF5 TMEM40 LDAF1 SP1 CDHR1
IRX4 EVPLL TMEM154 SDR16C5 WFDC5 TMEM43 FBXO28 AMMECR1 TMEM45A AEBP2 SPTLC3 KCNK7 DSC1 BPIFC KRTDAP CELSR1 DGKA LY6G6C CNOT12 CYP4F22 NKPD1 NMU CLTB PLA2G4E CLEC2A
SERPINB8 RNF225 VPS13D SNX21 HR IVL KRT1 SOX15 CASZ1 SLK RAET1E ATF7 EPHA1 LDB1 RORA KRT10 FAM135A LAMB4 PGM2 TNS4 C15orf62 RASSF10 LTB4R KRT15 ZNF273
SFN AJUBA RAB11A CRYBG1 ALOX12B GNG12 DEGS2 RNF227 TMPRSS11F EFNA4 ZDHHC5 PROKR1 ARID1B GJB4 RAB14 MAP3K1 XG ACAD9 SERPINB7 KCTD15 SOWAHC BLMH GPR157 SERTAD2 WDR26
OVCH2 EFNA3 IL17RE ERBB2 CD207 SERPINA12 MAF WNT7B DLX5 KLRF2 PLA2G3 NFE2L2 ALOXE3 CASP14 TET3 THEM5 SMAD5 TMEM184A TRMT44 SP6 TNFRSF19 TCHP XKRX MYCL MAB21L4
